Organism: Homo sapiens
Source: ChEA3 tissue library, muscle
Content: genes co-expressed with the factor in samples of this tissue

Co-expressed genes (300):
ABCB11, NWD2, RGS22, TBC1D32, RILPL2, USP33, CDH7, SFT2D2, TRPC5, KCNE4, SLC16A7, HSPD1P14, NPY2R, HTR4, ABCC13, WTIP, DCC, TBC1D8B, SCD5, TMEM45A, CSMD3, GRAMD4P3, BLOC1S6, ODF2L, GRID2,
ASB3, DNAH7, FAM135B, OR11A1, ZNF788P, PCDHA4, SRD5A1, GABRG1, MORC4, MIPOL1, CA5B, ANKRD36BP2, FOXD4L5, ABCA13, MORC1, PCSK5, RP11-407P18.1, ANKRD31, EFCAB6, FTO, CYSLTR1, GLYATL1, RP11-341D18.2, CFAP54, ASTN2,
RAD51D, AC105342.1, GRIN2B, REXO1L1P, DCDC1, ABCA12, GRM5, ROCK1P1, HTN1, USP17L11, MC2R, MGAT4D, FREM3, TTC39B, RP1-274L7.4, C1orf141, DSG4, CNGB3, ADAM18, SLCO1A2, FAM111B, FAM9B, TCP10L3, AMER2, ZNF72BP,
WDPCP, HHLA1, TCTN1, LDHAL6CP, CCDC169, GABRG3, TDRD15, KSR2, CCDC122, ANKRD20A3P, AC008565.1, HYDIN, LRTM3, EFHC1, COL6A5, SCIN, SULT1B1, CTD-2311M21.2, RGSL1, CFAP69, CDC27P1, GS1-54N10.1, MMS22L, ZDHHC15, RP11-241F15.3,
TOPAZ1, ST8SIA3, TMEM212, RAD51AP2, INTU, CFHR5, KPNA5, TMEM232, GABRA1, NME7, ANKRD20A8P, KLRD1, ELAVL4, AC008132.13, PACRGL, PIWIL1, MAB21L3, FAM241A, C8orf34, DLGAP2, KYNU, TRAPPC3L, SPTLC3, PPIAL4G, DNAH6,
XRCC2, KIAA1328, PLA2G4D, CHIAP2, REDIC1, OPRM1, SLC6A14, EYS, ORC4, STPG2, OR2H1, TMCO5A, SCML4, OR4A14P, PPIP5K2, KCNV1, RP11-308D16.2, CDC27P3, SFTPB, ZNF355P, RP11-153M7.3, ATP9B, ACSM2A, VN1R7P, FAM228B,
EXD1, MROH2B, PHKBP1, SPC25, FSIP2, B3GAT1, KMO, SSX6P, UGT8, POTEC, SKINT1L, RFX4, RP11-460G11.2, BOD1L2, SPEF2, CDKL5, RP11-749H20.3, PAK5, BAGE2, SULT1C5P, FRK, GOLGA8CP, NOS2P3, CFAP65, ARHGAP42P5,
PCDH11X, ATP5MGL, ST18, TEX9, IYD, ZNF37BP, C18orf63, GNRHR2, RGS13, DACH2, GNGT1, CYP46A1, C4orf36, ZC3H11D, IQCF3, HRG, DELEC1, RP4-791C19.1, RP11-342F21.1, ADGRF1, UTS2B, PARP15, ADAM2, HORMAD2, WHAMMP3,
PGBD2, GABRR3, GALR1, AL023806.1, CCDC73, ZKSCAN3, RP11-526D8.7, RAB6C-AS1, XKR4, ADAM7, XKR9, CLN5, TCAF2, ZNF471, TEX13C, RASEF, TMPRSS11A, AC018717.2, NXNL2, NLRP9, USH2A, SPATA31D5P, SAGE4P, VN2R3P, GOLGA8F,
PIK3C2G, GLIPR1L2, SLC7A9, ANKRD30BP2, AKR1B10P2, CCDC125, OFCC1, RP11-313J2.1, ADAMTSL3, ZSCAN30, ADGRG4, CALB1, MTRFR, RPAP2, EPPIN, UGT2A1, MGAT4C, STXBP5L, OR4F17, WDR87, NIBAN3, TBC1D29P, RP11-10O17.1, SVOPL, RP11-536C10.3,
WDR72, SUCLG2P4, LUZP2, SLC15A5, ANXA13, SLC19A4P, AP002962.1, NAALADL2, OPHN1, PUS7L, SLC27A5, B4GALNT2, LRRK1, AOX3P, WHAMMP2, GOLGA6L22, IGFL4, FCRL5, HTN3, RP11-574M7.1, ATP5F1AP10, FAM3B, DDHD1, EFCAB12, POU2AF1,
RDH16, CLLU1, THUMPD1, STK33, CYP3A5, HAUS6P2, SLC9A4, TPK1, SLFN12L, GYG2P1, GRM4, ZNF519, RP11-153I24.5, ATP10B, RNF17, SLC4A8, LCLAT1, CFHR4, UNC80, AC009541.1, ALPK1, ARMC3, HTR2C, MUC7, EFCAB3

Transcription factor: RORB (RAR related orphan receptor B)
